# BCL6 CHIPSEQ BASSO GC LOW

Organism: Homo sapiens
Source: SignatureDB (Staudt laboratory)

Genes (1199):
A2M, AARS2, AASS, ABCB4, ABCB5, ABCC5, ABCD2, ABCG1, ABHD10, ABHD15, ABI2, ABL2, ABTB2, ACAD9, ACADSB, ACAP1, ACIN1, ACO1, ACSL1, ACSL3, ACSM1, ACTN4, ADAM28, ADAMTS16, ADAMTS19, ADAT2, COQ8A, ADD1, ADORA3, ADRB2, AFAP1L2, AFF1, AFF3, AHCYL2, AHSA2P, AKAP10, AKAP11, AKAP13, AKAP5, AKAP9, AKNA, ALDH16A1, ALDH1A3, ALS2, AMACR, AMBRA1, AMD1, AMDHD1, AMPD3, ANAPC13, ANG, ANKRD10, ANKRD11, ANKRD12, ANKRD16, ANKRD23, ANXA11, AP1G2, AP1S2, AP2B1, AP3M1, AP4B1, APOL6, APPBP2, APPL1, ARHGAP1, ARHGAP15, ARHGAP24, ARHGAP25, ARHGAP27, ARHGAP4, ARHGAP5, ARHGEF1, ARID1A, ARID3A, ARID3B, ARID5A, ARIH1, ARL6IP5, ARMC8, ARMCX3, BMAL1, ARRB2, ARRDC3, ARX, ASPA, ATF6, ATF7IP, ATG16L2, ATM, ATP10A, ATP6V0A1, ATP6V0E1, ATP6V1H, ATXN1, AVL9, AXIN1, B2M, BACH1, BANK1, BATF, BBX, BCAP31, BCL11A, BCL2, BEND4, BHLHE41, BLK, BLOC1S3, BLVRA, BMP2, BMPR2, BPGM, BTBD3, BTD, BTF3L4, BTG1, POU2AF2, KICS2, FAM216B, REX1BD, DIPK2A, TRAPPC11, CREBRF, MRNIP, CPED1, TEX47, CABIN1, CABYR, CACNB1, CACNG2, CAMK1G, CAMK2D, CAPRIN2, CARD6, GOLM2, CASK, CASP8, CATSPER2, CC2D1B, CFAP36, CCDC13, CEP83, TERB1, CCDC85B, CCDC97, CCND2, CCNK, CCNT2, CCPG1, CCR6, CD1C, CD274, CD44, CD47, CD48, CD55, CD63, CD69, CD72, CD82, CD83, CD84, CD96, CD99, CD99L2, CDC14A, CDC37L1, CDC42EP5, CDCA7L, CDH3, CDK5R1, CDK8, CDK9, CDKN1B, CDYL, CEACAM21, CELF2, CFLAR, CHD1, CHD2, CHD3, CHM, CHML, CHORDC1, CHST11, CHST2, CHST7, CIITA, CISH, CITED1, CLCF1, CLCN7, CLDN18, CLEC2B, CLEC7A, CLECL1, CLMN, CLN5, CLOCK, CMTM6, CNBP, CNKSR2, CNP, CNPY3, CNTN4, COG3, COG7, COL19A1, COL3A1, COL9A2, COTL1, CPE, CPEB2, CREBL2, CRHR1, CRY1, CSF2RA, CSNK1G3, CTNNA1, CTNND1, CTNS, CTR9, CTSA, CTSC, CTSS, CTSW, CTTNBP2NL, CWC27, CXCL1, CXCL11, CXCR5, CXXC1, CXXC4, ZFTRAF1, CYLD, CYP20A1, CYSLTR1, DACT1, DBP, DCAF13, DCAF5, DCHS2, DCLK2, DCP1A, DCTD, DDIT4, DDX3X, DDX52, DECR1, DEF6, DENND4C, DENND5B, DERL3, DGKA, DHCR7, DHRS13, DIAPH1, DIDO1, DIP2B, DKK3, DLGAP4, DNAJB6, DNAJB9, DNAJC21, DNAJC22, DNASE1L3, DNM2, DOCK5, DOCK8, DOHH, DOK1, DOK3, DPF1, DPH5, DPY19L4, DRAM1, DSE, DTNBP1, DUSP1, DUSP4, DUSP5, DUSP6, DUSP7, DYNC1I2, DYRK2, ECE1, ECHDC1, EEF2K, EGLN2, EGR3, EIF1, EIF1AD, EIF5, EIF5A, EIF5B, ELL, ELL2, ELP2, EMCN, EML3, EML4, EMP3, ENC1, ENDOU, ENTPD1, EOMES, EPHA3, EPSTI1, ERBB3, ERCC5, ERGIC2, ERP29, ESAM, ESR1, ESR2, ESRP2, ESYT1, ETHE1, ETV6, EVI2A, EVL, F11R, F2R, FCMR, PHETA2, PCED1B, SIRAL1, HYCC1, NIBAN3, FAM133B, SHISAL2A, FAM20A, COX20, TENT5A, SUPT20H, RIPOR1, MIGA1, TSLIG3A, FARSB, FASTKD2, FBXL17, FBXL20, FBXO7, FBXO9, FCHSD2, FCRL1, FCRL4, FECH, FFAR1, FKBP10, FKBP11, FKBP4, FKBP7, FLAD1, FLCN, FLI1, FLJ16124, ERVFC1-1, FLOT2, FMNL1, FMNL3, FNBP1L, FNBP4, FNDC3A, FNIP1, FOSB, FOXD3, FOXN2, FOXO1, FOXP1, FOXP2, FRS2, FTH1, FTSJ1, CMTR2, FZD4, FZD8, GAB2, GABBR1, GABPB1, GALNT11, GALNT7, GANC, GAPT, GAS2, GATAD2B, CASTOR1, GCLC, GDF11, GGPS1, GIGYF1, GLI1, GLIPR1, GLS, GLT8D1, GMIP, GNAQ, GNAT1, GNB5, GNPTAB, GNS, GOLGA1, GOSR2, GPATCH4, GPM6B, GPR132, GPR34, GPR65, GPR75, GPR82, GPR85, GRIA1, GRIK2, GRK5, GRK6, GSN, GSPT1, GTF3A, GTF3C2, GTPBP1, HACE1, HARS2, HELB, HERC5, HERC6, HES1, HESX1, HEXA, HEXD, HEXIM1, HEXIM2, HEY1, HHEX, HHIP, ANKRD13C-DT, H2AC6, H2BC4, H2BC5, H2BC6, H2BC7, H2BC8, H2BC10, H2BC12, H2BC17, H2AC18, HK2, HLX, HMGCS1, HMGN4, HNRNPU, HNRNPDL, HOMER1, HOOK3, HOXA13, HS3ST3B1, HSH2D, HSPA1B, HSPA6, HSPBAP1, HVCN1, ICAM1, CILK1, ICOSLG, ID3, IDH1, IDS, IER2, IER5, IFI16, IFIT1, IFIT3, IFNAR1, IFNAR2, IFNGR1, IFT57, IGFL1, IGSF3, IKBIP, IKZF2, IL10RA, IL10RB, IL12RB1, IL13RA1, IL16, IL2RG, IL6R, IL7R, INPP5D, IQGAP2, IQSEC1, IREB2, IRF2BP2, IRF4, IRF7, ISCU, ISG20L2, ITFG2, ITGA4, ITGA6, ITGAM, ITGBL1, ITM2B, JAK3, JAM2, JARID2, JAZF1, JMJD6, JPH4, JUN, JUND, KCNJ4, KCNK13, KCNMB2, KCTD12, EFCAB14, KIAA0825, KIF27, KIN, KLF16, KLF6, KLF9, KLHDC10, KLHL20, KLHL21, KLHL4, KLHL9, KMO, KREMEN1, KRR1, L3MBTL3, LACTB, LAMC1, LAPTM4A, CERS2, LBH, RTL6, LEF1, LGALS3, LHX2, LIMD1, LINS1, LIPT1, LIX1L, LOC153684, LOC221442, LONP2, LRIG2, LRP6, LRPPRC, LRRC8C, LRRC8D, LRRIQ3, LSAMP, LSM14B, LXN, LY86, LY96, LYL1, LYN, MACF1, MAEA, MAFF, MAFK, MAGIX, MAN2B1, MAN2C1, MANSC1, MAP2K5, MAP3K11, MAP3K13, MAP3K3, MAP3K5, MAP9, MAPK1, MAPKAPK3, MAPKBP1, MAPRE2, MARCKS, MARK1, MAT2B, MBNL1, MBP, ME2, MED12, MED13, MED13L, MED14, MED26, MEF2A, MEF2C, MEIS1, MEIS2, METRN, ETFBKMT, METTL3, MFSD8, MGAT3, MGAT4A, MIDN, MKKS, MLKL, KMT2D, MLL4, KMT2E, MLLT11, MMAA, MMP1, MMP16, MMP19, MNT, MORC3, MORF4L2, MOV10, MOXD1, MPHOSPH8, MPPED2, MRPS22, MRPS28, MS4A4A, MS4A7, MSH5, MSL3, MSN, MT2A, MTHFR, MTMR4, MTPN, MTX3, MUC15, MXD1, MXI1, MXRA7, MYADM, MYC, MYCBP2, MYD88, MYH11, MYL12A, MYLIP, MYL11, MYO1G, MZF1, N4BP2L2, NAA15, NAA16, NAALAD2, NAB2, NACC1, NAT2, NAV1, NBPF11, NCF2, NCKAP1L, NCLN, NCOA5, NDEL1, NDUFB9, NEDD9, NEIL2, NEK3, NEMF, NFIB, NFIL3, NFKB1, NFKB2, NFKBIA, NFKBIE, NFKBIZ, NHLRC3, NID1, NIPA2, NIPAL3, NOC3L, NOD1, NOL10, NPAS2, NPC2, NR2C1, NR2C2, NR2E1, NR2F6, NR3C2, NR4A2, NR4A3, NRAP, NT5C3A, NT5E, NTRK3, NUCB1, NUDT4, NUFIP2, NXNL1, NXT1, OAS1, NABP1, OSBPL1A, OSGEPL1, OSTF1, OSTM1, OXR1, P2RY13, P2RY14, PANX1, PAOX, PARP4, PARVB, PBXIP1, PCDH9, PCK2, PCM1, PCSK6, PDCD1LG2, PDCD4, PDCD5, PDCD6IP, PDE3B, PDE4DIP, PDE8A, PDLIM1, PDLIM5, PDP1, PEA15, PECR, PELO, PEMT, GATB, PGM2L1, PHACTR1, PHC3, PHF10, PHF11, PHKB, PHOSPHO2, PI4KB, PIAS2, PIGY, PIK3C3, PIKFYVE, PITPNB, PJA1, PLAC8, PLAUR, PLCB2, PLCD3, PLD4, PLEKHG2, PLEKHH3, PLXNC1, PNLDC1, PNPLA6, PNRC1, POC1B, POLI, POLK, POLR2C, PPARD, PPFIBP2, PPIG, PPM1B, PPP1R11, PPP1R12B, PPP1R3D, PPP1R9B, PPP3CA, PPP3R1, PPRC1, SLC66A3, PRDM1, PRDM2, PRKAA1, PRKACB, PRKX, PRPF31, PRPF40B, PRR14, PSD3, PSME4, PTBP1, PTCD3, PTEN, PTGER2, PTP4A1, PTPN1, PTPN2, PTPN21, PTPN23, PTPN4, PTPN6, PTPRE, PTPRG, NECTIN1, QKI, RAB12, RAB27A, RAB2B, RAB43, RAB7B, RAB29, RABEPK, RABGGTB, RAD50, RAD51B, RAD51D, RALGPS2, RALY, RARA, RASA2, RASAL2, RASIP1, RASSF1, RASSF5, RBBP6, RBM43, RBM47, RBM4B, RBM8A, RBMS1, RDX, RERG, REV3L, REXO1, RFX1, RGMB, RGS1, RGS20, RHAG, RHBDL3, RHCE, RHEBL1, RHOF, RNASE4, RNASEH2B, RNASET2, RNF11, RNF145, RNF149, RNF166, RNF2, RNF216, RNF32, RNF41, RNH1, ROCK1, ROR1, ROR2, RORA, RPA4, RPL15, RPL22, RPLP1, RPRD1A, RPS14, RPS20, RPS27, RPS6KA5, RRAGD, RRAS, RSBN1, RSF1, RSL1D1, RTEL1, RTN4, RUFY2, RUNX3, S100B, SAMSN1, SAT1, SATB2, SAV1, SBF2, SCAMP4, SCARB2, SCLY, SCPEP1, SCYL3, SDCCAG8, SEC62, SECISBP2L, SEL1L, SELL, SELPLG, SENP6, SEPTIN6, SERTAD3, SESN1, SESN3, SETX, SH2B3, SH2D3C, SH3GL1, SHB, SIAH1, SIDT1, SIDT2, SIK2, SIK3, SIM1, SIN3A, SIPA1L3, SIRT5, SIX1, SKIL, SLA, SLC11A2, SLC12A1, SLC15A3, SLC16A10, SLC1A3, SLC25A28, SLC25A30, SLC26A2, SLC27A3, SLC30A7, SLC31A2, SLC38A1, SLC38A2, SLC38A5, SLC39A10, SLC39A6, SLC4A7, SLC7A8, SLFN11, SLFN12, SLK, SMAD7, SMAGP, SMAP2, SMARCAL1, SMC6, SMPD1, SMU1, SND1, SNRNP70, SNTB1, SNTG2, SNX25, SORBS2, SOX18, SP110, SP4, SPAG17, SPATA22, SPDEF, SPEN, SPG11, SPART, SPG7, SPOP, SPRR1B, SPRY1, SPRY4, SPTLC2, SRC, SRFBP1, SRPK2, SRR, SRRT, SRSF7, SSH2, ST3GAL1, ST3GAL5, STAMBPL1, STARD3, STAT1, STAT3, STAT5A, STIM1, STK10, STK17B, STK4, STMN3, STX4, STX6, SUB1, SUCLG2, SUCNR1, SUFU, SUN2, SUPT3H, KMT5B, SV2B, SYNGAP1, SYNGR3, SYNJ2, SYT9, SYTL3, TAB2, TAF6L, TAL2, TAP1, TARS1, TARS3, TBC1D10A, TBC1D10B, TBC1D15, TBC1D16, TBC1D17, TBC1D22A, FYRD1, ELOA, TCF12, TCF4, TCF7L2, TCP11L2, TDRD5, TECPR1, TES, TEX11, TFEB, TGFBR2, TGIF1, THAP5, THUMPD1, TIRAP, TK2, TLE3, TLE4, TLK1, TLL2, TLN1, TLR1, TLR7, TLR9, TM2D1, TM7SF3, TMBIM4, TMCC3, TMCO5A, TMED10, TMED5, SLC38A12, TMEM109, STIMATE, TLCD5, TMEM151A, TMEM154, TMEM175, TMEM25, TMEM37, TMEM38B, TMEM39A, TMEM43, PIP4P2, SARAF, TMEM87A, TMEM87B, TMOD3, TMOD4, TMPRSS12, TMX2, TMX4, TNC, TNFAIP3, TIPE2, TNFRSF10B, TNFRSF10D, TNFRSF1B, TNFSF10, TNIK, TNRC6B, TNRC6C, TOM1L2, TOPORS, TOR1AIP1, TOR1AIP2, TP53BP1, TRADD, TRAF3IP3, TRAK2, TRIM13, TRIM22, TRIM38, TRIM44, TRIM69, TRIP12, TRPM2, TSC22D2, TSC22D3, TSPAN12, TSPAN33, TSPAN5, TSPAN6, TSPYL1, TSSK3, TTC14, TTC7A, TTC9C, TUBA1A, TUBE1, TXNIP, TYMP, UBAC2, UBE2B, UBE2E2, UBE2H, UBE2I, UBE2W, UBE3A, UBL3, UFM1, UNC93B1, UPF2, UPP1, USO1, USP15, USP25, USP3, UTRN, UXS1, VAV3, VBP1, VIM, VMP1, VPS13B, VPS13C, VPS33B, VPS35, VPS37B, VTI1A, WASF2, WDR44, WDR5B, WDR6, WDR73, WDR81, WDSUB1, NSD3, WIPF2, WTAP, XIAP, XPO5, XRN1, YES1, YPEL1, YPEL3, ZBP1, ZBTB20, ZBTB4, ZBTB40, ZBTB41, ZC3HAV1, TUT4, ZCCHC3, ZCWPW1, ZDHHC21, ZEB2, ZFP36, ZFP36L1, ZFP36L2, ZFP82, ZFP91, ZFR, ZNF133, ZNF154, ZNF160, ZNF175, ZNF181, ZNF207, ZNF217, ZNF219, ZNF224, ZNF227, ZNF235, ZBTB18, ZNF268, ZNF274, ZNF276, ZNF3, ZNF302, ZNF304, ZNF317, ZSCAN31, ZNF331, ZNF385D, ZNF394, ZNF397, ZNF398, ZNF420, ZNF426, ZNF432, ZNF485, ZNF502, ZNF529, ZNF548, ZNF549, ZNF550, ZNF561, ZNF575, ZNF606, ZNF652, ZNF668, ZNF688, ZNF703, ZNF706, ZNF791, ZNF83, ZNF84, ZNRF1
